# GOBP_PEPTIDYL_LYSINE_TRIMETHYLATION

Organism: Mus musculus
Source: MSigDB 2026.2.Mm, GO biological process

peptidyl-lysine trimethylation

Members (7):
Antkmt, Eef2kmt, Vcpkmt, Atpsckmt, Setd2, Aspscr1, Vcp

Exact source: GO:0018023
